Organism: Xenopus tropicalis
Source: Alliance of Genome Resources disease annotations
Evidence codes: IEA electronic annotation

Associated genes (1):
- btk (Bruton tyrosine kinase): implicated via orthology, IEA based on BTK (Hsa)

Disease: isolated growth hormone deficiency type III
An isolated growth hormone deficiency characterized by dwarfism, variable occurence of hypogammaglobulinemia, and a generally good response to growth hormone therapy that has material basis in mutation in the BTK gene on chromosome Xq22.1.
Identifier: DOID:0060875
Synonyms: congenital IGHD type III; congenital isolated GH deficiency type III; congenital isolated growth hormone deficiency type III; Fleisher syndrome; Growth Hormone Deficiency with Hypogammaglobulinemia; Hypogammaglobulinemia and Isolated Growth Hormone Deficiency, X-Linked
Parent terms: is a isolated growth hormone deficiency; is a X-linked recessive disease; is a agammaglobulinemia
